PMC2963177__F2
Homo sapiens, Harmonizome dataset PFOCR Pathway Figure Associations 2024

Integration of non-SMAD and SMAD signaling in TGFB1-induced plasminogen activator inhibitor type-1 gene expression in vascular smooth muscle cells (Pathway Figure Optical Character Recognition, )

Study: PMC2963177
Link: https://pfocr.wikipathways.org/figures/PMC2963177__F2.html
Set type: pathway
Association: protein-pathway associations extracted from figures in published literature
Measurement: association by literature curation

Genes (7):
- EGFR (epidermal growth factor receptor)
- PPM1A (protein phosphatase, Mg2+/Mn2+ dependent 1A)
- RHOA (ras homolog family member A)
- SMAD2 (SMAD family member 2)
- SMAD3 (SMAD family member 3)
- SMAD4 (SMAD family member 4)
- SRC (SRC proto-oncogene, non-receptor tyrosine kinase)
